Organism: Canis lupus familiaris
Source: Gene Ontology annotations
Aspect: biological process
Evidence codes: IEA electronic annotation; ISS sequence or structural similarity

Genes annotated directly (2):
- FUT7 (fucosyltransferase 7): involved in, IEA
- FUT9 (fucosyltransferase 9): involved in, ISS; IEA

Further genes annotated to more specific terms (8):
- CCL21 (C-C motif chemokine ligand 21)
- CCL28 (C-C motif chemokine ligand 28)
- CXCL12 (C-X-C motif chemokine ligand 12)
- ST3GAL4 (ST3 beta-galactoside alpha-2,3-sialyltransferase 4)
- GCNT1 (glucosaminyl (N-acetyl) transferase 1)
- CHST2 (carbohydrate sulfotransferase 2)
- FUT4 (fucosyltransferase 4)
- SELE (selectin E)

GO term: regulation of leukocyte tethering or rolling
Any process that modulates the frequency, rate or extent of leukocyte tethering or rolling.
Identifier: GO:1903236
Parent terms: is a regulation of cellular extravasation; is a regulation of leukocyte adhesion to vascular endothelial cell
Regulates: regulates leukocyte tethering or rolling
Child terms with annotated genes: negative regulation of leukocyte tethering or rolling (3); positive regulation of leukocyte tethering or rolling (5)
